CNN1 (Homo sapiens): relations recorded in MSigDB transcription factor motif sets

CNN1 has its expression controlled by ATF3; DBP; ESRRA; FOXO4; GATA1; GTF2A1; GTF2A2; MAZ; NF1; SOX9; SP1; SRF; TFCP2.